Gene set: autophagy of mitochondrion (GO:0000422)
Species: Danio rerio
Database: FishEnrichr library GO Biological Process 2018
Set type: genes annotated to a Gene Ontology biological process

Genes (35):
zgc:92606, atg9b, atg4a, wdr45, wipi2, atg14, gabarapl2, wdr45b, fundc1, cisd2, rb1cc1, LOC100332293, fis1, map1lc3c, map1lc3cl, prkn, pink1, atg5, atg9a, atg4b, map1lc3a, map1lc3b, atg13, atg2b, fundc2,
atg3, usp30, gabarapb, wipi1, atg7, si:ch73-45o6, atg12, sqstm1, spata18, gabarapa
